microRNA: rno-miR-376b-3p
Species: Rattus norvegicus
Database: miRDB v6.0
Method: targets predicted by MirTarget, scored from 50 to 100; a score above 80 is most likely real

Predicted targets, score 80 to 90 (29):
Tmtc4, Slitrk6, Ints14, Rgl3, Pdia6, Olr1, Tmem52b, Rwdd4, Dclre1b, Rab5b, C10h5orf15, Ptpn4, C2h5orf22, Tbx22, Pex12, Ccnj, Atxn3, Fbxo11, Ppp1r10, Vps54, Sidt2, Ube4a, Fam98a, Coxfa4l3, Crispld2,
Lamc1, Plekha5, Cenpw, Mnda

Predicted targets, score 90 to 100 (21):
- Atp6v1a (ATPase H+ transporting V1 subunit A)
- C2h1orf52 (similar to human chromosome 1 open reading frame 52)
- Cyp4a2 (cytochrome P450, family 4, subfamily a, polypeptide 2)
- Cyp4a3 (cytochrome P450, family 4, subfamily a, polypeptide 3)
- Dagla (diacylglycerol lipase, alpha)
- Dscaml1 (DS cell adhesion molecule-like 1)
- Ebf2 (EBF transcription factor 2)
- Eif4b (eukaryotic translation initiation factor 4B)
- Gramd2b (GRAM domain containing 2B)
- Hdx (highly divergent homeobox)
- Itgb5 (integrin subunit beta 5)
- Klf15 (KLF transcription factor 15)
- Leng8 (leukocyte receptor cluster member 8)
- Man1c1 (mannosidase, alpha, class 1C, member 1)
- Msl3 (MSL complex subunit 3)
- Pgam5 (PGAM family member 5, mitochondrial serine/threonine protein phosphatase)
- Plag1 (PLAG1 zinc finger)
- Polr1h (RNA polymerase I subunit H)
- Serinc5 (serine incorporator 5)
- Spt1 (salivary protein 1)
- Tmeff2 (transmembrane protein with EGF-like and two follistatin-like domains 2)

Transcript models since retired from RefSeq, score 80 or more (2):
NM_001134361, NM_001107005
